PPP1CB (Homo sapiens): relations recorded in curated interaction databases

PPP1CB interacts with AAK1 (IntAct/BioGRID) [PMID 26496610]; AATF (BioGRID) [PMID 31363146]; AATK (IntAct/BioGRID) [PMID 28065597, 35384245]; ABCE1 (BioGRID) [PMID 25659154]; ABLIM1 (IntAct/BioGRID) [PMID 26496610]; ACO2 (BioGRID) [PMID 27684187]; ACTA1 (BioGRID) [PMID 26496610]; ACTB (IntAct/BioGRID) [PMID 26496610]; ACTC1 (IntAct) [PMID 26496610]; ACTG1 (IntAct/BioGRID) [PMID 26496610]; ACTN1 (IntAct/BioGRID) [PMID 26496610]; ACTN2 (IntAct/BioGRID) [PMID 25910212]; ACTN4 (IntAct/BioGRID) [PMID 26496610]; ACTR2 (IntAct/BioGRID) [PMID 26496610]; ACTR3 (IntAct/BioGRID) [PMID 26496610]; ACTRT1 (IntAct/BioGRID) [PMID 26496610]; ADISSP (IntAct/BioGRID) [PMID 27173435]; ADRM1 (BioGRID) [PMID 35831314]; AFAP1 (IntAct/BioGRID) [PMID 26496610]; AHCY (IntAct) [PMID 28877994]; AHNAK (IntAct/BioGRID) [PMID 26496610]; AIMP2 (BioGRID) [PMID 35546148]; AKAP11 (BioGRID) [PMID 12147701]; AKT1 (BioGRID) [PMID 20186153]; ANLN (IntAct/BioGRID) [PMID 26496610].
PPP1CB interacts with ANO7 (BioGRID) [PMID 32176628]; ANTXR1 (IntAct/BioGRID) [PMID 26496610]; ANXA2 (IntAct/BioGRID) [PMID 26496610]; AP2A1 (IntAct/BioGRID) [PMID 26496610]; AP2M1 (IntAct/BioGRID) [PMID 26496610]; APOBEC3B (IntAct/BioGRID) [PMID 26496610]; AR (BioGRID) [PMID 32814769]; ARHGAP11A (IntAct/BioGRID) [PMID 26496610]; ARHGAP21 (IntAct/BioGRID) [PMID 26496610]; ARMC8 (BioGRID) [PMID 29911972]; ARPC2 (IntAct/BioGRID) [PMID 26496610]; ARPC4 (IntAct/BioGRID) [PMID 26496610]; ASF1A (IntAct/BioGRID) [PMID 26496610]; ATG16L1 (BioGRID) [PMID 30196744]; AURKA (BioGRID) [PMID 11551964]; BAP1 (BioGRID) [PMID 35446349]; BASP1 (IntAct/BioGRID) [PMID 26496610]; BCL2 (IntAct/BioGRID) [PMID 17274640]; BHLHE40 (IntAct) [PMID 23555304]; BMP2K (IntAct/BioGRID) [PMID 26496610]; BRCA1 (IntAct/BioGRID) [PMID 17511879]; BRD4 (BioGRID) [PMID 32416067]; BTF3 (BioGRID) [PMID 33644029]; C14orf180 (IntAct/BioGRID) [PMID 32296183]; CAD (BioGRID) [PMID 35831314].
PPP1CB interacts with CALCOCO2 (BioGRID) [PMID 33545068]; CALD1 (BioGRID) [PMID 35271311]; CALM1 (BioGRID) [PMID 16512683, 26496610, 35271311]; CALM2 (IntAct/BioGRID) [PMID 16512683, 26496610, 35271311]; CALM3 (BioGRID) [PMID 16512683, 26496610, 35271311]; CALML3 (IntAct/BioGRID) [PMID 26496610]; CAPZA1 (IntAct/BioGRID) [PMID 26496610]; CAPZA2 (IntAct/BioGRID) [PMID 26496610]; CAPZB (IntAct/BioGRID) [PMID 26496610, 35271311, 35831314]; CCDC85C (IntAct/BioGRID) [PMID 27173435, 27880917, 28330616]; CCNB1 (BioGRID) [PMID 17274640]; CCND1 (IntAct/BioGRID) [PMID 17274640]; CCND3 (IntAct/BioGRID) [PMID 17274640]; CCNF (BioGRID) [PMID 36114006]; CCT4 (BioGRID) [PMID 35831314]; CCT8 (IntAct/BioGRID) [PMID 26496610, 35831314]; CD2BP2 (BioGRID) [PMID 28561026]; CD59 (IntAct/BioGRID) [PMID 26496610]; CDC34 (IntAct/BioGRID) [PMID 17274640]; CDCA2 (IntAct/BioGRID) [PMID 26496610]; CDK13 (BioGRID) [PMID 36736316]; CDK2 (IntAct/BioGRID) [PMID 26496610]; CDK5RAP2 (IntAct) [PMID 35709258]; CDKN1B (HPRD) [PMID 17274640]; CDKN2A (IntAct/BioGRID) [PMID 17274640].
PPP1CB interacts with CEP135 (IntAct) [PMID 35709258]; CEP63 (IntAct) [PMID 35709258]; CFL1 (IntAct/BioGRID) [PMID 26496610]; CFL2 (IntAct/BioGRID) [PMID 26496610]; CFTR (IntAct) [PMID 36012204]; CHCHD3 (IntAct/BioGRID) [PMID 32296183]; CHD3 (BioGRID) [PMID 28977666]; CHD4 (BioGRID) [PMID 28977666]; CIT (BioGRID) [PMID 31586073]; CLEC16A (BioGRID) [PMID 36538041]; CLINT1 (IntAct/BioGRID) [PMID 26496610]; CLK1 (BioGRID) [PMID 26167880]; CLOCK (BioGRID) [PMID 23555304]; CLTA (IntAct/BioGRID) [PMID 26496610]; CLTB (IntAct/BioGRID) [PMID 26496610]; CLTC (IntAct/BioGRID) [PMID 26496610]; COBL (IntAct/BioGRID) [PMID 26496610]; CORO1B (IntAct/BioGRID) [PMID 26496610]; CORO1C (IntAct/BioGRID) [PMID 26496610]; CPSF1 (BioGRID) [PMID 26344197]; CSNK1A1 (BioGRID) [PMID 35831314]; CSNK2B (IntAct/BioGRID) [PMID 23555304]; CSRNP1 (IntAct/BioGRID) [PMID 32296183, 33961781]; CSRNP2 (IntAct/BioGRID) [PMID 25416956, 32296183]; CTBP1 (IntAct) [PMID 31041561].
PPP1CB interacts with CTNNB1 (BioGRID) [PMID 27684187]; CTPS1 (BioGRID) [PMID 35831314]; CTTN (IntAct/BioGRID) [PMID 26496610, 28877994]; CUL3 (IntAct/BioGRID) [PMID 21145461]; CYSRT1 (IntAct/BioGRID) [PMID 32296183]; DAB2 (IntAct/BioGRID) [PMID 26496610]; DAG1 (BioGRID) [PMID 26344197]; DAPK3 (IntAct/BioGRID) [PMID 26496610]; DBN1 (IntAct/BioGRID) [PMID 26496610]; DCAF7 (IntAct/BioGRID) [PMID 27173435]; DDRGK1 (BioGRID) [PMID 32807901]; DDX24 (BioGRID) [PMID 35864588]; DDX3X (IntAct/BioGRID) [PMID 26496610]; DDX5 (BioGRID) [PMID 35831314]; DELEC1 (BioGRID) [PMID 23555304]; DENND2B (IntAct/BioGRID) [PMID 26496610]; DENR (BioGRID) [PMID 22863883]; DHX15 (BioGRID) [PMID 22863883, 35831314]; DHX9 (IntAct/BioGRID) [PMID 26496610]; DISC1 (IntAct) [PMID 29961565]; DNAAF10 (IntAct/BioGRID) [PMID 26496610, 27173435]; DOT1L (BioGRID) [PMID 35850772]; DSG2 (IntAct/BioGRID) [PMID 26496610]; DST (BioGRID) [PMID 26496610]; DSTN (IntAct/BioGRID) [PMID 26496610].
PPP1CB interacts with DUX4L9 (IntAct) [PMID 26816005]; DYNC1H1 (BioGRID) [PMID 35831314]; DYNC1LI1 (BioGRID) [PMID 35831314]; DYNLL2 (IntAct/BioGRID) [PMID 27173435]; E2F4 (BioGRID) [PMID 35253629]; ECH1 (IntAct) [PMID 29426014]; ECT2 (BioGRID) [PMID 31586073]; EED (BioGRID) [PMID 24457600]; EEF1A1 (BioGRID) [PMID 22863883]; EFTUD2 (BioGRID) [PMID 28515276]; EIF4G1 (BioGRID) [PMID 35831314]; ELAVL1 (BioGRID) [PMID 19322201]; ELOB (BioGRID) [PMID 35831314]; EPB41L1 (IntAct) [PMID 26575790]; EPS15 (IntAct/BioGRID) [PMID 26496610]; ESR2 (BioGRID) [PMID 29509190]; EZH2 (BioGRID) [PMID 36517590]; FBXO7 (BioGRID) [PMID 27503909]; FBXW7 (BioGRID) [PMID 25720964, 33658012]; FGD5 (BioGRID) [PMID 33762435]; FGF11 (BioGRID) [PMID 28027390]; FLII (IntAct/BioGRID) [PMID 26496610]; FLNA (IntAct/BioGRID) [PMID 26496610]; FLNB (IntAct/BioGRID) [PMID 26496610]; FOXA1 (IntAct) [PMID 16885985].
PPP1CB interacts with FZR1 (BioGRID) [PMID 33306668]; GART (BioGRID) [PMID 35831314]; GAS2L1 (IntAct/BioGRID) [PMID 26496610]; GAS2L3 (IntAct/BioGRID) [PMID 26496610]; GEMIN5 (BioGRID) [PMID 35831314]; GLI1 (BioGRID) [PMID 26603838]; GNB1 (BioGRID) [PMID 28615442]; GRB2 (IntAct) [PMID 12577067]; GRIPAP1 (BioGRID) [PMID 35831314]; GRWD1 (BioGRID) [PMID 29991511]; GSK3A (IntAct/BioGRID) [PMID 27880917, 36779422]; GSK3B (IntAct/BioGRID) [PMID 27880917, 30711629, 36779422]; GSN (IntAct/BioGRID) [PMID 26496610]; GSPT1 (BioGRID) [PMID 35831314]; GTF2I (BioGRID) [PMID 35831314]; GYS1 (IntAct/BioGRID) [PMID 28330616]; H2AC4 (BioGRID) [PMID 27248496]; H2AC8 (BioGRID) [PMID 27248496]; H3-3A (BioGRID) [PMID 23828041]; H3-3B (BioGRID) [PMID 23828041]; H3C1 (BioGRID) [PMID 23828041]; H3C10 (BioGRID) [PMID 23828041]; H3C11 (BioGRID) [PMID 23828041]; H3C12 (BioGRID) [PMID 23828041]; H3C2 (BioGRID) [PMID 23828041].
PPP1CB interacts with H3C3 (BioGRID) [PMID 23828041]; H3C4 (BioGRID) [PMID 23828041]; H3C6 (BioGRID) [PMID 23828041]; H3C7 (BioGRID) [PMID 23828041]; H3C8 (BioGRID) [PMID 23828041]; H4C1 (BioGRID) [PMID 27248496, 30804502]; H4C11 (BioGRID) [PMID 27248496, 30804502]; H4C12 (BioGRID) [PMID 27248496, 30804502]; H4C13 (BioGRID) [PMID 27248496, 30804502]; H4C14 (BioGRID) [PMID 27248496, 30804502]; H4C15 (BioGRID) [PMID 27248496, 30804502]; H4C16 (BioGRID) [PMID 27248496, 30804502]; H4C2 (BioGRID) [PMID 27248496, 30804502]; H4C3 (BioGRID) [PMID 27248496, 30804502]; H4C4 (BioGRID) [PMID 27248496, 30804502]; H4C5 (BioGRID) [PMID 27248496, 30804502]; H4C6 (BioGRID) [PMID 27248496, 30804502]; H4C8 (BioGRID) [PMID 27248496, 30804502]; H4C9 (BioGRID) [PMID 27248496, 30804502]; HCFC1 (BioGRID) [PMID 22939629]; HDAC7 (BioGRID) [PMID 17369396]; HDLBP (BioGRID) [PMID 36244648]; HEATR6 (BioGRID) [PMID 35831314]; HEXIM1 (IntAct/BioGRID) [PMID 24981860]; HNRNPA2B1 (IntAct/BioGRID) [PMID 26496610].
PPP1CB interacts with HNRNPD (BioGRID) [PMID 26318153]; HNRNPF (BioGRID) [PMID 35831314]; HNRNPH1 (BioGRID) [PMID 26760575]; HNRNPH3 (IntAct/BioGRID) [PMID 26496610]; HNRNPL (BioGRID) [PMID 28611215]; HOXA2 (BioGRID) [PMID 31323436]; HSPA1A (BioGRID) [PMID 35831314]; HSPA1B (BioGRID) [PMID 35831314]; HSPA4 (BioGRID) [PMID 17274640]; HSPA7 (BioGRID) [PMID 35831314]; HSPA9 (BioGRID) [PMID 35831314]; HSPH1 (BioGRID) [PMID 35831314]; HTRA4 (IntAct/BioGRID) [PMID 31470122]; HTT (BioGRID) [PMID 26025364]; IFNA6 (IntAct) [PMID 11513739]; IKBKG (IntAct) [PMID 14743216]; ILF3 (IntAct/BioGRID) [PMID 26496610]; IMPDH2 (BioGRID) [PMID 35831314]; INF2 (IntAct/BioGRID) [PMID 26496610]; INS (BioGRID) [PMID 32457219]; INTS1 (BioGRID) [PMID 20133760]; INTS6 (BioGRID) [PMID 20133760]; INTU (IntAct/BioGRID) [PMID 27173435]; IPO5 (BioGRID) [PMID 35831314]; IQGAP1 (IntAct/BioGRID) [PMID 26496610].
PPP1CB interacts with ISG15 (BioGRID) [PMID 33024031]; ITPRID2 (IntAct/BioGRID) [PMID 26496610]; JUN (IntAct) [PMID 25609649]; JUP (IntAct/BioGRID) [PMID 26496610]; KANK2 (IntAct/BioGRID) [PMID 32296183]; KAT8 (BioGRID) [PMID 22939629]; KHDRBS1 (IntAct/BioGRID) [PMID 26496610]; KIAA1671 (IntAct/BioGRID) [PMID 26496610]; KIF14 (BioGRID) [PMID 31586073]; KIF18A (IntAct/BioGRID) [PMID 26496610, 27173435]; KIF18B (IntAct/BioGRID) [PMID 26496610]; KIF20A (BioGRID) [PMID 31586073]; KIF23 (BioGRID) [PMID 31586073]; KIF5B (BioGRID) [PMID 35831314]; KLC1 (BioGRID) [PMID 35831314]; KPNB1 (IntAct/BioGRID) [PMID 28330616]; L1TD1 (IntAct) [PMID 25702638]; LARP1 (BioGRID) [PMID 35831314]; LARP7 (BioGRID) [PMID 29845934]; LBR (BioGRID) [PMID 17274640]; LIG1 (BioGRID) [PMID 35831314]; LIMA1 (IntAct/BioGRID) [PMID 26496610]; LIMCH1 (IntAct/BioGRID) [PMID 26496610]; LMO7 (IntAct/BioGRID) [PMID 26496610]; LMTK2 (IntAct/BioGRID) [PMID 28065597].
PPP1CB interacts with LRRC1 (IntAct/BioGRID) [PMID 27880917]; LRRFIP2 (IntAct/BioGRID) [PMID 26496610]; LRRK2 (IntAct) [PMID 23937259]; LUZP1 (IntAct/BioGRID) [PMID 26496610]; LUZP4 (BioGRID) [PMID 25662211]; LZTR1 (BioGRID) [PMID 30368668]; MAP4 (BioGRID) [PMID 35831314]; MAPRE1 (BioGRID) [PMID 35271311]; MAPT (IntAct/BioGRID) [PMID 16262633, 35063084]; MATR3 (IntAct/BioGRID) [PMID 26496610]; MAX (BIND/IntAct/BioGRID) [PMID 12808131, 17274640]; MCM3 (BioGRID) [PMID 35831314]; MCMBP (BioGRID) [PMID 35831314]; MDM4 (BioGRID) [PMID 23277204]; MED23 (IntAct/BioGRID) [PMID 25281560]; MEOX2 (BioGRID) [PMID 32296183]; METTL17 (IntAct/BioGRID) [PMID 24981860, 26496610]; MICALL2 (BioGRID) [PMID 36307841]; MINPP1 (IntAct/BioGRID) [PMID 28330616]; MISP (IntAct/BioGRID) [PMID 26496610]; MNDA (IntAct/BioGRID) [PMID 25665578]; MPRIP (IntAct/BioGRID) [PMID 26496610]; MVK (BioGRID) [PMID 22863883]; MYC (BIND/BioGRID) [PMID 12808131, 29467282, 35013218]; MYH9 (IntAct/BioGRID) [PMID 26496610].
PPP1CB interacts with MYL6 (IntAct) [PMID 15545284]; MYLK (IntAct/BioGRID) [PMID 26496610]; MYO18A (IntAct/BioGRID) [PMID 26496610]; MYO19 (IntAct/BioGRID) [PMID 26496610]; MYO1B (IntAct/BioGRID) [PMID 26496610]; MYO1C (IntAct/BioGRID) [PMID 26496610]; MYO1E (IntAct/BioGRID) [PMID 26496610]; MYO5A (IntAct/BioGRID) [PMID 26496610]; MYO5B (IntAct/BioGRID) [PMID 26496610]; MYO5C (IntAct/BioGRID) [PMID 26496610]; MYO6 (IntAct/BioGRID) [PMID 26496610]; NAPA (IntAct) [PMID 28877994]; NAPG (IntAct) [PMID 28877994]; NCBP1 (BioGRID) [PMID 35831314]; NCL (IntAct/BioGRID) [PMID 12185196, 35831314]; NCOA5 (IntAct/BioGRID) [PMID 26496610]; NCOR1 (BioGRID) [PMID 12410313]; NDN (BioGRID) [PMID 32529326]; NEK2 (BioGRID) [PMID 29863498]; NEXN (IntAct/BioGRID) [PMID 26496610]; NFKB1 (BioGRID) [PMID 35831314]; NLRP7 (BioGRID) [PMID 33838681]; NMRAL1 (BioGRID) [PMID 31796584]; NONO (BioGRID) [PMID 21566083]; NPC1 (BioGRID) [PMID 33144569].
PPP1CB interacts with NRBP1 (BioGRID) [PMID 35831314]; NTRK1 (BioGRID) [PMID 25921289]; NUAK1 (IntAct/BioGRID) [PMID 24785407, 32707033]; NUAK2 (IntAct/BioGRID) [PMID 32707033]; NUMA1 (BioGRID) [PMID 35831314]; NUPR1 (BioGRID) [PMID 32780723]; ODF2 (IntAct) [PMID 35709258]; OGT (BioGRID) [PMID 22939629]; OSBP (BioGRID) [PMID 35831314]; OTUB1 (BioGRID) [PMID 35831314]; PABPC4 (IntAct/BioGRID) [PMID 26496610]; PACS1 (IntAct/BioGRID) [PMID 27173435]; PACSIN3 (IntAct/BioGRID) [PMID 26496610]; PAK2 (BioGRID) [PMID 23828041]; PALM2AKAP2 (IntAct/BioGRID) [PMID 26496610]; PAN2 (BioGRID) [PMID 23398456]; PAPOLA (BioGRID) [PMID 22939629]; PARD3 (IntAct/BioGRID) [PMID 26496610]; PARP1 (BioGRID) [PMID 34079125]; PBK (BioGRID) [PMID 35831314]; PCNA (IntAct) [PMID 26030842]; PDRG1 (IntAct/BioGRID) [PMID 26496610]; PGRMC1 (BioGRID) [PMID 31067491]; PHACTR3 (IntAct/BioGRID) [PMID 32296183]; PHGDH (IntAct) [PMID 28877994].
PPP1CB interacts with PIH1D1 (IntAct/BioGRID) [PMID 26496610]; PIK3C2A (IntAct/BioGRID) [PMID 26496610]; PKHD1 (BioGRID) [PMID 26496610]; PLCL2 (IntAct/BioGRID) [PMID 27880917]; PLEC (IntAct/BioGRID) [PMID 26496610]; PLEKHA4 (BioGRID) [PMID 31091453]; PLEKHA7 (IntAct) [PMID 28877994]; PLEKHG3 (IntAct/BioGRID) [PMID 26496610]; PML (BioGRID) [PMID 34795231]; POLR2E (IntAct/BioGRID) [PMID 27173435]; PPP1CA (IntAct/BioGRID/HPRD) [PMID 17274640, 22939629, 26186194, 26344197, 26496610, 27173435 and 4 more]; PPP1CC (IntAct/BioGRID/HPRD) [PMID 17274640, 24366813, 26344197, 28514442, 30344098, 33961781 and 1 more]; PPP1R10 (IntAct/BioGRID) [PMID 20516061, 24981860, 26496610, 27880917, 28330616]; PPP1R11 (IntAct/BioGRID) [PMID 17353931, 26344197, 26496610, 27173435, 27880917, 28330616 and 1 more]; PPP1R12A (BIND/IntAct/BioGRID) [PMID 15164081, 17353931, 26496610, 27173435, 28330616, 29262732 and 1 more]; PPP1R12B (IntAct/BioGRID/HPRD) [PMID 9570949, 26496610, 26871637, 27880917, 28330616, 33961781]; PPP1R12C (IntAct/BioGRID/HPRD) [PMID 11399775, 26496610, 27880917, 28330616]; PPP1R13B (IntAct/BioGRID) [PMID 24366813, 27880917, 28330616, 33961781]; PPP1R13L (IntAct/BioGRID) [PMID 21998301, 26496610, 27173435, 27880917, 28330616, 29743530 and 1 more]; PPP1R15A (IntAct/BioGRID) [PMID 12016208, 29109149]; PPP1R15B (IntAct/BioGRID) [PMID 26496610]; PPP1R16A (IntAct/BioGRID) [PMID 21516116, 25416956, 26496610, 28330616, 32296183]; PPP1R16B (IntAct/BioGRID) [PMID 27107012, 28330616, 28514442, 33961781]; PPP1R18 (IntAct/BioGRID) [PMID 26186194, 28514442, 33961781]; PPP1R1A (BioGRID) [PMID 11564868].
PPP1CB interacts with PPP1R2 (IntAct/BioGRID) [PMID 17353931, 26344197, 26496610, 27880917, 28330616]; PPP1R27 (IntAct/BioGRID) [PMID 32296183]; PPP1R2B (IntAct/BioGRID) [PMID 25416956, 32296183]; PPP1R2C (IntAct/BioGRID) [PMID 32296183]; PPP1R37 (IntAct/BioGRID) [PMID 28330616]; PPP1R3A (BioGRID) [PMID 15016827, 24366813]; PPP1R3B (IntAct/BioGRID) [PMID 23414517]; PPP1R3C (IntAct/BioGRID) [PMID 25416956, 28330616, 32296183]; PPP1R7 (IntAct/BioGRID) [PMID 17353931, 23414517, 26344197, 26496610, 27173435, 27880917 and 2 more]; PPP1R8 (IntAct/BioGRID) [PMID 17353931, 20516061, 26496610, 27880917, 28330616, 33961781]; PPP1R9A (BioGRID) [PMID 15016827]; PPP1R9B (IntAct/BioGRID) [PMID 10194355, 25785436, 26496610, 34591612]; PPP2R5C (IntAct/DIP/BioGRID) [PMID 25487150]; PPP6C (BioGRID) [PMID 27684187]; PQBP1 (IntAct/BioGRID) [PMID 27173435]; PRC1 (BioGRID) [PMID 31586073]; PRDM16 (BioGRID) [PMID 30462309]; PRKAB2 (IntAct) [PMID 24625528]; PRKAR2A (HPRD) [PMID 10209101]; PRKCI (BioGRID) [PMID 35831314]; PRKN (BioGRID) [PMID 35256949]; PSAP (BioGRID) [PMID 35831314]; PSMC1 (BioGRID) [PMID 35831314]; PSMC4 (BioGRID) [PMID 35831314]; PSMD10 (BioGRID) [PMID 35831314].
PPP1CB interacts with PSMD11 (BioGRID) [PMID 35831314]; PSMD13 (BioGRID) [PMID 35831314]; PSME1 (BioGRID) [PMID 35831314]; PTK2 (BioGRID/HPRD) [PMID 11513739, 17274640]; PTPN1 (BioGRID) [PMID 35831314]; PURA (BioGRID) [PMID 35831314]; RAB1A (BioGRID) [PMID 35831314]; RAB35 (BioGRID) [PMID 34079125]; RACGAP1 (IntAct/BioGRID) [PMID 26496610]; RAD18 (BioGRID) [PMID 27377895, 31076518]; RAD50 (BioGRID) [PMID 35831314]; RAF1 (BioGRID) [PMID 36244648]; RAI14 (IntAct/BioGRID) [PMID 26496610, 27880917, 28330616]; RAN (IntAct) [PMID 29748336]; RASSF7 (IntAct/BioGRID) [PMID 24366813]; RASSF8 (IntAct/BioGRID) [PMID 24366813]; RASSF9 (IntAct/BioGRID) [PMID 24366813]; RB1 (IntAct/HPRD) [PMID 11162467, 17274640]; RBM12B (IntAct/BioGRID) [PMID 26496610]; RBM6 (IntAct/BioGRID) [PMID 26496610]; RBMX (IntAct/BioGRID) [PMID 26496610, 35831314]; RBMXL1 (IntAct/BioGRID) [PMID 26496610]; RDX (BioGRID) [PMID 35831314]; REST (BioGRID) [PMID 27976729]; RHOB (BioGRID) [PMID 34079125].
PPP1CB interacts with RIF1 (IntAct/BioGRID) [PMID 26496610, 27173435, 28330616]; RIPK3 (IntAct) [PMID 14743216]; RNF144A (BioGRID) [PMID 29212245]; RNF213 (BioGRID) [PMID 35831314]; RNF8 (BioGRID) [PMID 35831895]; RORC (IntAct/BioGRID) [PMID 23555304]; RPAP3 (IntAct/BioGRID) [PMID 27173435]; RPN1 (IntAct) [PMID 28877994]; RPRD1B (IntAct) [PMID 28877994]; RPSA (IntAct) [PMID 28877994]; RPTOR (BioGRID) [PMID 25940091]; RRBP1 (IntAct/BioGRID) [PMID 28877994, 35831314]; RRP1B (IntAct/BioGRID) [PMID 20926688, 27173435]; RSPRY1 (IntAct) [PMID 28877994]; RYR2 (BioGRID) [PMID 10830164]; S100A2 (BioGRID) [PMID 35831314]; SAFB (IntAct/BioGRID) [PMID 26496610, 28877994]; SAFB2 (IntAct/BioGRID) [PMID 26496610]; SCRIB (IntAct/BioGRID) [PMID 26496610, 27880917]; SDC4 (IntAct) [PMID 28877994]; SEC13 (IntAct) [PMID 28877994]; SEC16A (IntAct/BioGRID) [PMID 26496610]; SEC23A (IntAct) [PMID 28877994]; SEC23B (IntAct) [PMID 28877994]; SEC24C (IntAct) [PMID 28877994].
PPP1CB interacts with SEH1L (IntAct) [PMID 28877994]; SEMA7A (IntAct) [PMID 28877994]; SEPHS1 (IntAct) [PMID 28877994]; SEPTIN2 (IntAct) [PMID 28877994]; SEPTIN7 (IntAct) [PMID 28877994]; SEPTIN9 (BioGRID) [PMID 35831314]; SERPINH1 (IntAct) [PMID 28877994]; SET (IntAct) [PMID 28877994]; SETD1A (IntAct) [PMID 28877994]; SF1 (IntAct) [PMID 28877994]; SFPQ (IntAct) [PMID 28877994]; SFRP1 (BioGRID) [PMID 17123353]; SFRP2 (BioGRID) [PMID 17123353]; SFRP5 (BioGRID) [PMID 17123353]; SGF29 (IntAct) [PMID 28877994]; SGTA (IntAct) [PMID 28877994]; SH2D4A (IntAct/BioGRID) [PMID 17353931, 25416956, 26186194, 26496610, 27107012, 27173435 and 5 more]; SH3GL1 (IntAct) [PMID 28877994]; SH3KBP1 (IntAct) [PMID 28877994]; SHKBP1 (IntAct) [PMID 28877994]; SHOC2 (IntAct/BioGRID) [PMID 27880917]; SIK2 (BioGRID) [PMID 33947818]; SIPA1 (IntAct/BioGRID) [PMID 26496610]; SIPA1L3 (IntAct/BioGRID) [PMID 26496610, 28877994]; SIRT2 (IntAct/BioGRID) [PMID 26496610].
PPP1CB interacts with SIRT7 (BioGRID) [PMID 22586326]; SLBP (IntAct) [PMID 28877994]; SLC16A11 (IntAct) [PMID 28666119]; SLK (BioGRID) [PMID 35831314]; SMARCB1 (BioGRID) [PMID 12016208]; SMN1 (IntAct) [PMID 28877994]; SMN2 (IntAct) [PMID 28877994]; SMS (BioGRID) [PMID 35831314]; SMTN (IntAct) [PMID 28877994]; SMURF1 (BIND/BioGRID) [PMID 15761153]; SNRNP70 (IntAct) [PMID 28877994]; SNW1 (IntAct/BioGRID) [PMID 28877994, 35831314]; SNX1 (BioGRID) [PMID 35831314]; SNX27 (BioGRID) [PMID 34315543]; SNX9 (IntAct) [PMID 28877994]; SORBS1 (IntAct) [PMID 28877994]; SORBS2 (IntAct/BioGRID) [PMID 26496610, 28877994]; SPATC1L (IntAct/BioGRID) [PMID 32296183]; SPECC1 (IntAct/BioGRID) [PMID 26496610]; SPECC1L (IntAct/BioGRID) [PMID 26496610]; SPINT1 (IntAct) [PMID 28877994]; SPRED1 (IntAct) [PMID 32814053]; SPTAN1 (IntAct/BioGRID) [PMID 26496610, 28877994]; SPTBN1 (IntAct/BioGRID) [PMID 26496610, 28877994]; SPTBN2 (IntAct/BioGRID) [PMID 26496610].
PPP1CB interacts with SQSTM1 (IntAct) [PMID 28877994]; SRC (IntAct) [PMID 28877994]; SRRM2 (IntAct) [PMID 28877994]; SRRT (IntAct) [PMID 28877994]; SRSF3 (BioGRID) [PMID 35831314]; SSH2 (IntAct/BioGRID) [PMID 26496610]; SSR1 (IntAct) [PMID 28877994]; SSRP1 (BioGRID) [PMID 35271311]; SSU72 (BioGRID) [PMID 26344197]; ST13 (BioGRID) [PMID 35831314]; STK26 (BioGRID) [PMID 35831314]; STOML2 (IntAct) [PMID 28877994]; STON2 (IntAct/BioGRID) [PMID 26496610, 28877994]; SVIL (IntAct/BioGRID) [PMID 26496610]; SYNPO (IntAct/BioGRID) [PMID 26496610]; TAF1 (BIND) [PMID 12808131]; TAF15 (IntAct/BioGRID) [PMID 26496610]; TAF2 (BioGRID) [PMID 24981860]; TES (IntAct/BioGRID) [PMID 26496610]; TJP1 (IntAct/BioGRID) [PMID 26496610]; TLK1 (IntAct/BioGRID) [PMID 27173435]; TLX1 (HPRD) [PMID 9009195]; TMEM33 (IntAct/BioGRID) [PMID 17353931]; TMOD1 (IntAct/BioGRID) [PMID 26496610]; TMOD3 (IntAct/BioGRID) [PMID 26496610].
PPP1CB interacts with TNF (BioGRID) [PMID 27545878]; TNFAIP1 (IntAct/BioGRID) [PMID 26496610]; TNIP2 (BioGRID) [PMID 27609421]; TOMM70 (IntAct) [PMID 32838362]; TOP1 (BioGRID) [PMID 35271311]; TOX4 (IntAct/BioGRID) [PMID 20516061, 24981860, 26496610, 27880917, 28330616]; TP53BP2 (IntAct/BioGRID) [PMID 24366813, 25416956, 27880917, 28330616, 32296183]; TPM1 (IntAct/BioGRID) [PMID 26496610]; TPM2 (IntAct/BioGRID) [PMID 26496610]; TPM3 (IntAct/BioGRID) [PMID 26496610]; TPM4 (IntAct/BioGRID) [PMID 26496610]; TPRN (IntAct/BioGRID) [PMID 26496610, 28514442, 33961781]; TRIM14 (BioGRID) [PMID 29053956]; TRIM25 (IntAct/BioGRID) [PMID 22810585, 29117863]; TRIM28 (BioGRID) [PMID 20424263, 29955894, 35831314]; TRIM67 (BioGRID) [PMID 36215168]; TRIOBP (IntAct/BioGRID) [PMID 26496610, 27880917, 28330616]; TSN (BioGRID) [PMID 35831314]; TUBA1A (IntAct) [PMID 27291054]; TUBB3 (IntAct) [PMID 27291054]; TWF1 (IntAct/BioGRID) [PMID 26496610]; UACA (IntAct/BioGRID) [PMID 26496610, 28330616]; UBAC1 (BioGRID) [PMID 31323436]; UBC (BioGRID) [PMID 16196087]; UBE2O (BioGRID) [PMID 36273042].
PPP1CB interacts with UBXN1 (BioGRID) [PMID 26389662]; UBXN2A (IntAct/BioGRID) [PMID 26389662, 26496610]; UBXN2B (BioGRID) [PMID 26389662]; UCHL5 (BioGRID) [PMID 35831314]; UNK (BioGRID) [PMID 25737280]; URI1 (IntAct/BioGRID) [PMID 26496610, 27173435, 27780869]; USP37 (BioGRID) [PMID 26299517]; USP48 (BioGRID) [PMID 35831314]; USP5 (BioGRID) [PMID 35831314]; UXT (IntAct/BioGRID) [PMID 27173435]; VCAM1 (IntAct) [PMID 22623428]; VRK3 (BioGRID) [PMID 28927264]; WBP11 (IntAct/BioGRID/HPRD) [PMID 14640981, 27173435]; WDR1 (IntAct/BioGRID) [PMID 26496610]; WDR44 (BioGRID) [PMID 35831314]; WDR5 (BioGRID) [PMID 22939629, 33022573]; WDR77 (BioGRID) [PMID 28977470]; WDR82 (IntAct/BioGRID) [PMID 20516061, 24981860, 27880917, 28330616, 35831314]; WWP2 (BioGRID) [PMID 31048545]; YAF2 (BioGRID) [PMID 27684187]; YAP1 (BioGRID) [PMID 30472188]; YES1 (IntAct/BioGRID) [PMID 26496610]; YLPM1 (IntAct/BioGRID) [PMID 26496610, 27880917, 28330616]; ZBTB10 (BioGRID) [PMID 30629181]; ZBTB18 (IntAct) [PMID 35800763].
PPP1CB interacts with ZDHHC5 (IntAct/BioGRID) [PMID 26496610, 31402609]; ZFYVE16 (BioGRID) [PMID 34761192]; ZFYVE9 (IntAct/BioGRID/HPRD) [PMID 15231748]; ZNF106 (IntAct/BioGRID) [PMID 26496610]; ZNF326 (IntAct/BioGRID) [PMID 26496610]; ZNF638 (IntAct/BioGRID) [PMID 26496610]; ZRANB1 (BioGRID) [PMID 35944360].